Organism: Caenorhabditis elegans
Source: WormEnrichr library GO Molecular Function GeneRIF Predicted zscore
Set type: genes predicted for the term from their co-expression with genes already linked to it

Genes (200):
pqn-15, C50F2.2, gls-1, pdzd-8, dip-2, ima-3, swsn-1, taf-6.2, cam-1, M03C11.3, unc-71, let-526, epc-1, cmtr-1, ajm-1, top-2, sut-2, gei-8, mel-28, chd-7, let-418, igcm-3, laf-1, F07C6.4, snrp-200,
mrck-1, pis-1, kal-1, pqn-80, Y55B1AR.2, let-765, ccr-4, rin-1, mask-1, gck-4, hmr-1, M106.2, ppm-1.D, smc-4, ama-1, sop-3, pod-1, ddr-2, unc-34, ain-2, pqn-59, hrpa-1, par-3, hpo-11, C06B8.7,
ssl-1, lat-1, taf-2, atx-2, tam-1, pcf-11, lin-23, sax-7, dock-11, jmjd-2, bris-1, sam-10, ldb-1, cbp-1, R04E5.8, Y75B8A.8, T10D4.6, baz-2, smp-1, ebax-1, hmp-1, grdn-1, Y48G1C.8, dlg-1, arid-1,
mtm-10, crb-1, vbh-1, lin-36, bed-2, pygo-1, gex-2, ani-1, B0511.12, npp-14, lron-11, Y50D7A.8, ptp-3, M03D4.4, unc-84, wnk-1, pqe-1, egrh-3, M01B12.4, pqn-41, Y41D4B.4, sur-2, hecd-1, attf-3, spat-3,
nosr-1, plx-1, fcho-1, cutl-2, hrpr-1, W04A8.6, unc-40, nurf-1, set-16, gsox-1, npp-7, dpy-21, mbk-2, nra-3, scc-3, larp-1, miz-1, T09B4.5, dog-1, mig-38, src-1, egl-27, set-26, bet-1, mig-22,
gei-4, coh-1, afd-1, sup-37, mep-1, hrpu-1, tcer-1, din-1, F46H5.4, zfp-1, xpo-1, tbc-20, maco-1, daf-1, cnk-1, ham-2, max-2, rbm-26, smc-3, vab-3, sup-26, kin-4, rom-4, inpp-4B, pqn-20,
dpy-22, dgn-1, cyk-1, syd-2, set-19, fzr-1, spk-1, nhl-2, lin-59, F14B4.1, pac-1, F52G3.1, mcd-1, gld-4, pqn-87, F53B3.5, zyg-9, chd-3, hmp-2, ubxn-3, vab-1, ten-1, mtm-3, Y71G12B.13, rga-4,
cdc-25.2, tol-1, lgl-1, tsct-2, tlk-1, F41H10.3, rho-1, pxf-1, npp-3, sup-17, M04F3.5, K10C3.4, csk-1, bltp-2, ina-1, Y79H2A.3, lin-13, mel-11, flcn-1, dgk-4, cnt-2, spc-1, tres-1, let-711, emb-5

Set: DNA polymerase binding (GO:0070182)
